Mutism
Homo sapiens, Harmonizome dataset DISEASES Text-mining Gene-Disease Association Evidence Scores 2025

A speech disorder that involves a complete inability to speak. (Human Disease Ontology, DOID_4189)

Set type: disease
Association: gene-disease associations from automated text-mining of biomedical literature
Measurement: association by text-mining

Genes (137):
- CNTNAP2 (contactin associated protein 2)
- LGI1 (leucine rich glioma inactivated 1)
- PIK3C2A (phosphatidylinositol-4-phosphate 3-kinase catalytic subunit type 2 alpha)
- GRIN1 (glutamate ionotropic receptor NMDA type subunit 1)
- PRNP (prion protein (Kanno blood group))
- SLC9A6 (solute carrier family 9 member A6)
- PNMA2 (PNMA family member 2)
- MAPT (microtubule associated protein tau)
- TXNDC9 (thioredoxin domain containing 9)
- TARDBP (TAR DNA binding protein)
- GAD2 (glutamate decarboxylase 2)
- GRN (granulin precursor)
- CHMP2B (charged multivesicular body protein 2B)
- AMPH (amphiphysin)
- DPP10 (dipeptidyl peptidase like 10)
- C9orf72 (C9orf72-SMCR8 complex subunit)
- DPP6 (dipeptidyl peptidase like 6)
- IGLON5 (IgLON family member 5)
- CKM (creatine kinase, M-type)
- CKMT2 (creatine kinase, mitochondrial 2)
- CKMT1B (creatine kinase, mitochondrial 1B)
- CKB (creatine kinase B)
- SHH (sonic hedgehog signaling molecule)
- ATP1A3 (ATPase Na+/K+ transporting subunit alpha 3)
- BIN1 (bridging integrator 1)
- FMR1 (fragile X messenger ribonucleoprotein 1)
- DPYSL5 (dihydropyrimidinase like 5)
- LINS1 (lines homolog 1)
- SLC9A7 (solute carrier family 9 member A7)
- NHLRC1 (NHL repeat containing E3 ubiquitin protein ligase 1)
- ZIC4 (Zic family zinc finger 4)
- SOX1 (SRY-box transcription factor 1)
- FUS (FUS DNA/RNA binding protein)
- HTR2A (5-hydroxytryptamine receptor 2A)
- GJB2 (gap junction protein beta 2)
- CRP (C-reactive protein)
- VCP (valosin containing protein)
- EPM2A (EPM2A glucan phosphatase, laforin)
- SNCA (synuclein alpha)
- RD3 (RD3 regulator of GUCY2D)
- TG (thyroglobulin)
- SLC16A2 (solute carrier family 16 member 2)
- NRXN1 (neurexin 1)
- DNER (delta/notch like EGF repeat containing)
- GRM5 (glutamate metabotropic receptor 5)
- APP (amyloid beta precursor protein)
- SLC26A4 (solute carrier family 26 member 4)
- SHANK3 (SH3 and multiple ankyrin repeat domains 3)
- NRXN2 (neurexin 2)
- FOXP2 (forkhead box P2)
- GRIN2B (glutamate ionotropic receptor NMDA type subunit 2B)
- GRIN2A (glutamate ionotropic receptor NMDA type subunit 2A)
- PLEKHB2 (pleckstrin homology domain containing B2)
- HTR1A (5-hydroxytryptamine receptor 1A)
- SLC6A3 (solute carrier family 6 member 3)
- DRD2 (dopamine receptor D2)
- TPO (thyroid peroxidase)
- PSEN1 (presenilin 1)
- NEFL (neurofilament light chain)
- BDNF (brain derived neurotrophic factor)
- CRYGN (crystallin gamma N)
- OTX2 (orthodenticle homeobox 2)
- PSEN2 (presenilin 2)
- CP (ceruloplasmin)
- MB (myoglobin)
- OXT (oxytocin/neurophysin I prepropeptide)
- GFAP (glial fibrillary acidic protein)
- MAOA (monoamine oxidase A)
- BCHE (butyrylcholinesterase)
- CLN8 (CLN8 transmembrane ER and ERGIC protein)
- GRM1 (glutamate metabotropic receptor 1)
- CNTNAP1 (contactin associated protein 1)
- ZBTB38 (zinc finger and BTB domain containing 38)
- UBQLN2 (ubiquilin 2)
- POMC (proopiomelanocortin)
- MYCN (MYCN proto-oncogene, bHLH transcription factor)
- YWHAQ (tyrosine 3-monooxygenase/tryptophan 5-monooxygenase activation protein theta)
- MOG (myelin oligodendrocyte glycoprotein)
- TRH (thyrotropin releasing hormone)
- SUFU (SUFU negative regulator of hedgehog signaling)
- IL6 (interleukin 6)
- ELAVL4 (ELAV like RNA binding protein 4)
- RASA2 (RAS p21 protein activator 2)
- PRR12 (proline rich 12)
- MBP (myelin basic protein)
- SLC6A4 (solute carrier family 6 member 4)
- PRDM8 (PR/SET domain 8)
- EDN3 (endothelin 3)
- ARSA (arylsulfatase A)
- PTCH1 (patched 1)
- TRAPPC12 (trafficking protein particle complex subunit 12)
- GRIA1 (glutamate ionotropic receptor AMPA type subunit 1)
- CRH (corticotropin releasing hormone)
- TBCD (tubulin folding cofactor D)
- OSTF1 (osteoclast stimulating factor 1)
- ENO2 (enolase 2)
- TMEM106B (transmembrane protein 106B)
- GLI2 (GLI family zinc finger 2)
- GJD3 (gap junction protein delta 3)
- APOE (apolipoprotein E)
- TBP (TATA-box binding protein)
- CHCHD10 (coiled-coil-helix-coiled-coil-helix domain containing 10)
- S100B (S100 calcium binding protein B)
- ADAM22 (ADAM metallopeptidase domain 22)
- DNAH8 (dynein axonemal heavy chain 8)
- MAOB (monoamine oxidase B)
- CNTN4 (contactin 4)
- NOVA2 (NOVA alternative splicing regulator 2)
- DNAJC1 (DnaJ heat shock protein family (Hsp40) member C1)
- AVP (arginine vasopressin)
- ALB (albumin)
- TSPEAR (thrombospondin type laminin G domain and EAR repeats)
- LAS1L (LAS1 like ribosome biogenesis factor)
- CNTN2 (contactin 2)
- NIPBL (NIPBL cohesin loading factor)
- SLC5A5 (solute carrier family 5 member 5)
- NF1 (neurofibromin 1)
- ATP13A2 (ATPase cation transporting 13A2)
- PRR29 (proline rich 29)
- RBM8A (RNA binding motif protein 8A)
- GPT (glutamic--pyruvic transaminase)
- GOLGA8G (golgin A8 family member G)
- SOX10 (SRY-box transcription factor 10)
- PLAT (plasminogen activator, tissue type)
- CYP2D6 (cytochrome P450 family 2 subfamily D member 6 (gene/pseudogene))
- GAD1 (glutamate decarboxylase 1)
- SHANK2 (SH3 and multiple ankyrin repeat domains 2)
- SMC3 (structural maintenance of chromosomes 3)
- FGA (fibrinogen alpha chain)
- SMC1A (structural maintenance of chromosomes 1A)
- THRB (thyroid hormone receptor beta)
- ATP7B (ATPase copper transporting beta)
- SYP (synaptophysin)
- PAX3 (paired box 3)
- SEL1L2 (SEL1L2 adaptor subunit of SYVN1 ubiquitin ligase)
- CACNA1A (calcium voltage-gated channel subunit alpha1 A)
- AK5 (adenylate kinase 5)
